# translation release factor activity, codon specific (GO:0016149)

Organism: Homo sapiens
Source: miEAA, GO Annotations indirect mature

microRNAs (40):
hsa-miR-106b-5p hsa-miR-125b-5p hsa-miR-128-3p hsa-miR-1297 hsa-miR-1298-5p hsa-miR-1306-5p hsa-miR-17-5p hsa-miR-1910-3p hsa-miR-204-5p hsa-miR-205-5p hsa-miR-20a-5p hsa-miR-20b-5p hsa-miR-211-5p hsa-miR-2682-5p hsa-miR-26a-5p hsa-miR-26b-5p hsa-miR-302c-5p hsa-miR-3159 hsa-miR-34b-5p hsa-miR-3686 hsa-miR-423-3p hsa-miR-4287 hsa-miR-4465 hsa-miR-449c-5p hsa-miR-4685-3p
hsa-miR-4736 hsa-miR-494-3p hsa-miR-5088-3p hsa-miR-519d-3p hsa-miR-552-5p hsa-miR-6511a-5p hsa-miR-6513-3p hsa-miR-653-5p hsa-miR-6753-3p hsa-miR-6808-5p hsa-miR-6832-3p hsa-miR-6893-5p hsa-miR-7107-3p hsa-miR-93-5p hsa-miR-940
